TGFA-IT1
Homo sapiens, Enrichr library lncHUB lncRNA Co-Expression

Set type: genes whose expression correlates most with the named gene across public RNA-seq samples
Resource: https://amp.pharm.mssm.edu/lnchub/

Genes (100):
- CC2D2B (coiled-coil and C2 domain containing 2B)
- FSIP2 (fibrous sheath interacting protein 2)
- USP45 (ubiquitin specific peptidase 45)
- GDAP2 (ganglioside induced differentiation associated protein 2)
- ZNF483 (zinc finger protein 483)
- CTAGE9 (CTAGE family member 9)
- PDK1 (pyruvate dehydrogenase kinase 1)
- ZNF460 (zinc finger protein 460)
- INO80D (INO80 complex subunit D)
- HYCC2 (hyccin PI4KA lipid kinase complex subunit 2)
- ATXN1 (ataxin 1)
- DIP2C-AS1 (DIP2C antisense RNA 1)
- ATM (ATM serine/threonine kinase)
- RICTOR (RPTOR independent companion of MTOR complex 2)
- SYNE2 (spectrin repeat containing nuclear envelope protein 2)
- ANKRD36 (ankyrin repeat domain 36)
- PKHD1 (PKHD1 ciliary IPT domain containing fibrocystin/polyductin)
- LRRC41 (leucine rich repeat containing 41)
- CCDC141 (coiled-coil domain containing 141)
- TAS2R4 (taste 2 receptor member 4)
- ZNF611 (zinc finger protein 611)
- DGKH (diacylglycerol kinase eta)
- AGBL3 (AGBL carboxypeptidase 3)
- TAS2R30 (taste 2 receptor member 30)
- BLTP1 (bridge-like lipid transfer protein family member 1)
- TAS2R3 (taste 2 receptor member 3)
- PRELID2 (PRELI domain containing 2)
- KANSL1L (KAT8 regulatory NSL complex subunit 1 like)
- DDI1 (DDI proteasomal shuttling factor 1)
- TAS2R31 (taste 2 receptor member 31)
- SPATA31G1 (SPATA31 subfamily G member 1)
- C11orf65 (chromosome 11 open reading frame 65)
- ALPK2 (alpha kinase 2)
- SLC60A2 (solute carrier family 60 member 2)
- SFT2D2 (SFT2 domain containing 2)
- SPDYE5 (speedy/RINGO cell cycle regulator family member E5)
- LNPEP (leucyl and cystinyl aminopeptidase)
- WDR74 (WD repeat domain 74)
- PURA (purine rich element binding protein A)
- RORA (RAR related orphan receptor A)
- IL5 (interleukin 5)
- RC3H1 (ring finger and CCCH-type domains 1)
- SMG1 (SMG1 nonsense mediated mRNA decay associated PI3K related kinase)
- PTAR1 (protein prenyltransferase alpha subunit repeat containing 1)
- OR2T11 (olfactory receptor family 2 subfamily T member 11)
- TGFA (transforming growth factor alpha)
- VPS13C (vacuolar protein sorting 13 homolog C)
- GPR52 (G protein-coupled receptor 52)
- OR2A7 (olfactory receptor family 2 subfamily A member 7)
- FAT4 (FAT atypical cadherin 4)
- CHD9 (chromodomain helicase DNA binding protein 9)
- ZNF808 (zinc finger protein 808)
- KIAA0825 (KIAA0825)
- ZBED6 (zinc finger BED-type containing 6)
- N4BP2L2 (NEDD4 binding protein 2 like 2)
- MYOCOS (myocilin opposite strand)
- ANKAR (ankyrin and armadillo repeat containing)
- OR2A4 (olfactory receptor family 2 subfamily A member 4)
- ADAM20 (ADAM metallopeptidase domain 20)
- SLFN12L (schlafen family member 12 like)
- TAS2R50 (taste 2 receptor member 50)
- CIMAP1A (ciliary microtubule associated protein 1A)
- SETX (senataxin)
- OR2T35 (olfactory receptor family 2 subfamily T member 35 (gene/pseudogene))
- CFLAR (CASP8 and FADD like apoptosis regulator)
- SLC6A3 (solute carrier family 6 member 3)
- POU5F2 (POU domain class 5, transcription factor 2)
- ANKRD36B (ankyrin repeat domain 36B)
- MBD5 (methyl-CpG binding domain protein 5)
- ZNF484 (zinc finger protein 484)
- TTLL2 (tubulin tyrosine ligase like 2)
- CCDC7 (coiled-coil domain containing 7)
- WASHC4 (WASH complex subunit 4)
- MON2 (MON2 regulator of endosome-to-Golgi trafficking)
- CPLANE1 (ciliogenesis and planar polarity effector complex subunit 1)
- AGO3 (argonaute RISC catalytic component 3)
- SHPRH (SNF2 histone linker PHD RING helicase)
- ZNF292 (zinc finger protein 292)
- MYO9A (myosin IXA)
- WDFY3 (WD repeat and FYVE domain containing 3)
- SREK1 (splicing regulatory glutamic acid and lysine rich protein 1)
- ACTR3C (actin related protein 3C)
- TAS2R43 (taste 2 receptor member 43)
- TRIM13 (tripartite motif containing 13)
- VPS13A (vacuolar protein sorting 13 homolog A)
- UBN2 (ubinuclein 2)
- OR2T2 (olfactory receptor family 2 subfamily T member 2)
- SLC4A7 (solute carrier family 4 member 7)
- PRSS37 (serine protease 37)
- TAS2R13 (taste 2 receptor member 13)
- INTS6 (integrator complex subunit 6)
- DNAH11 (dynein axonemal heavy chain 11)
- TAS2R19 (taste 2 receptor member 19)
- MAP3K2 (mitogen-activated protein kinase kinase kinase 2)
- SLC22A5 (solute carrier family 22 member 5)
- SCAF11 (SR-related CTD associated factor 11)
- GCNT7 (glucosaminyl (N-acetyl) transferase family member 7)
- BDP1 (BDP1 general transcription factor IIIB subunit)
- BIRC6 (baculoviral IAP repeat containing 6)
- PLEKHA1 (pleckstrin homology domain containing A1)
